Neuronal intestinal pseudoobstruction
Homo sapiens, Orphanet rare diseases and associated genes

Neuronal intestinal pseudoobstruction is a form of chronic intestinal pseudoobstruction caused by a developmental failure of the enteric neurons to differentiate or migrate properly and manifests as a bowel obstruction.

Identifier: ORPHA:99811
Parent terms: is a Chronic intestinal pseudoobstruction syndrome

Associated genes (1):
- FLNA (filamin A): disease-causing germline mutation(s), PMID:17357080
